microRNA set: positive regulation of phosphorylation (GO:0042327)
Species: Rattus norvegicus
Database: miEAA, GO Annotations indirect mature

microRNAs (7):
rno-miR-30a-5p, rno-miR-203a-3p, rno-miR-195-5p, rno-miR-139-5p, rno-miR-29a-3p, rno-miR-150-5p, rno-miR-29b-3p
